# GGGAAGA

Organism: Mus musculus
Source: miEAA, miRBase Seed family mature

microRNAs (1):
mmu-miR-7074-5p
